distal arthrogryposis type 1
Xenopus tropicalis, Alliance of Genome Resources disease annotations

A distal arthrogryposis characterized by autosomal domiant inheritance of contractures of the distal regions of the hands and feet with no facial involvement or other anomalies.

Identifier: DOID:0111596
Synonyms: AMCD1; DA1; digitotalar dysmorphism; distal arthrogryposis multiplex congenita, type 1; distal arthrogryposis multiplex congenita, type I; hereditary ulnar drift
Parent terms: is a distal arthrogryposis; is a Congenital Foot Deformities; is a Congenital Hand Deformities
Child terms with annotated genes: distal arthrogryposis type 1A (2); distal arthrogryposis type 1B (1); distal arthrogryposis type 1C (1)
Evidence codes: IEA electronic annotation

Associated genes (17):
- tpm2 (tropomyosin 2): implicated via orthology, IEA based on TPM2 (Hsa)
- myh7l (myosin, heavy chain 7, cardiac muscle, beta): implicated via orthology, IEA based on Mhc (Dme)
- myh4 (myosin, heavy chain 4, skeletal muscle): implicated via orthology, IEA based on Mhc (Dme)
- LOC100495802 (myosin-4-like): implicated via orthology, IEA based on Mhc (Dme)
- LOC101730386 (myosin-4-like): implicated via orthology, IEA based on Mhc (Dme)
- LOC100493121 (myosin-4): implicated via orthology, IEA based on Mhc (Dme)
- LOC100495968 (myosin-4): implicated via orthology, IEA based on Mhc (Dme)
- myh8 (myosin, heavy chain 8, skeletal muscle, perinatal): implicated via orthology, IEA based on Mhc (Dme)
- LOC100495212 (myosin-4-like): implicated via orthology, IEA based on Mhc (Dme)
- myh3 (myosin, heavy chain 3, skeletal muscle, embryonic): implicated via orthology, IEA based on Mhc (Dme)
- LOC100495065 (myosin-3): implicated via orthology, IEA based on Mhc (Dme)
- myh15 (myosin heavy chain 15): implicated via orthology, IEA based on Mhc (Dme)
- myh13 (myosin, heavy chain 13, skeletal muscle): implicated via orthology, IEA based on Mhc (Dme)
- myh7b (myosin, heavy chain 7B, cardiac muscle, beta): implicated via orthology, IEA based on Mhc (Dme)
- myh4l (myosin heavy chain 4 like): implicated via orthology, IEA based on Mhc (Dme)
- LOC100485637 (myosin-7): implicated via orthology, IEA based on Mhc (Dme)
- myh2 (myosin, heavy chain 2, skeletal muscle, adult): implicated via orthology, IEA based on Mhc (Dme)

Further genes annotated to more specific terms (2):
- myl11 (myosin light chain 11)
- mybpc1 (myosin binding protein C1)
